# primary autosomal recessive microcephaly 1

Organism: Danio rerio
Source: Alliance of Genome Resources disease annotations
Evidence codes: IEA electronic annotation

A primary autosomal recessive microcephaly that has material basis in homozygous or compound heterozygous mutation in the MCPH1 gene on chromosome 8p23.

Associated genes (1):
- mcph1 (microcephalin 1): implicated via orthology, IEA based on MCPH1 (Hsa)

Identifier: DOID:0070285
Synonyms: MCPH1; PCC syndrome; premature chromosome condensation syndrome; premature chromosome condensation with microcephaly and mental retardation
Parent terms: is a autosomal recessive primary microcephaly
